GO term: cellular response to exogenous dsRNA
Species: Rattus norvegicus
Database: Gene Ontology annotations
Description: Any process that results in a change in state or activity of a cell (in terms of movement, secretion, enzyme production, gene expression, etc.) as a result of an exogenous double-stranded RNA stimulus.
Identifier: GO:0071360
Synonyms: cellular response to exogenous double-stranded RNA
Parent terms: is a response to exogenous dsRNA; is a cellular response to dsRNA
Aspect: biological process
Evidence codes: IBA biological aspect of ancestor; IEA electronic annotation; IEP expression pattern; IMP mutant phenotype; ISO sequence orthology; ISS sequence or structural similarity

Genes annotated directly (13):
- Camp (cathelicidin antimicrobial peptide): involved in, IEP PMID:26527065
- Zc3hav1 (zinc finger CCCH-type containing, antiviral 1): acts upstream of or within, ISO
- Zcchc3 (zinc finger CCHC-type containing 3): involved in, IBA; IEA; ISO
- Oas3 (2'-5'-oligoadenylate synthetase 3): involved in, ISO
- Tlr3 (toll-like receptor 3): acts upstream of or within, ISO | involved in, IMP PMID:15920723; IEP PMID:20937230
- Pqbp1 (polyglutamine binding protein 1): involved in, ISS; ISO
- Oas1a (2'-5' oligoadenylate synthetase 1A): involved in, ISO
- Cgas (cyclic GMP-AMP synthase): involved in, IBA; IEA; ISO
- Irf1 (interferon regulatory factor 1): involved in, IEP PMID:11694343
- Ifnb1 (interferon beta 1): involved in, IEP PMID:18223009
- Irf3 (interferon regulatory factor 3): involved in, IEP PMID:18223009
- Ciita (class II, major histocompatibility complex, transactivator): involved in, IEP PMID:10051633
- Mavs (mitochondrial antiviral signaling protein): involved in, ISS; ISO

Genes annotated directly: involved in, IEA; ISO (5):
- Dhx9 (DExH-box helicase 9)
- Ifih1 (interferon induced with helicase C domain 1)
- Mul1 (mitochondrial E3 ubiquitin protein ligase 1)
- Rig1 (RNA sensor RIG-1)
- Sting1 (stimulator of interferon response cGAMP interactor 1)
